Organism: Caenorhabditis elegans
Source: WormEnrichr library Coexpression Predicted GO Biological Process 2018
Set type: genes predicted for the term from their co-expression with genes already linked to it

Genes (71):
ama-1, ani-1, apr-1, asd-1, cam-1, capg-1, cbp-1, cdc-25.2, cdl-1, ced-4, ced-9, coh-1, cyk-4, dcap-2, dpy-28, emb-5, ergo-1, gon-4, hcp-6, him-1, hmp-2, hsr-9, icp-1, isw-1, jmjd-2,
lag-1, let-418, let-526, lex-1, mcd-1, mcm-4, mcm-7, meg-2, mes-1, mes-4, mtm-3, npp-10, npp-3, npp-8, panl-3, pbrm-1, phf-10, pig-1, plk-1, pole-1, pqe-1, prp-8, rsa-2, scc-1, scc-3,
set-16, smc-4, smk-1, snrp-200, spr-5, sup-17, sur-2, swsn-1, tam-1, tba-1, tim-1, tlk-1, top-2, ubr-5, ulp-2, unc-40, unc-71, vab-1, wnk-1, xpo-1, zen-4

Gene set: negative regulation of gene expression (GO:0010629)
